Gene set: ppm1l
Species: Homo sapiens
Database: Harmonizome dataset GeneRIF Biological Term Annotations
Description: protein phosphatase, Mg2+/Mn2+ dependent, 1L. PPM1L, or PP2CE, belongs to the PP2C group of serine/threonine phosphatases, which are distinguished from other phosphatases by their structure, absolute requirement for Mg(2+) or Mn(2+), and insensitivity to okadaic acid. PP2Cs regulate stress-activated protein kinase (SAPK; see MIM 601158) signaling cascades that respond to extracellular stimuli (Jin et al., 2004 [PubMed 15560375]).[supplied by OMIM, Apr 2008] (NCBI Entrez Gene Database, 151742)
Set type: biological term
Association: gene-biological term associations from literature-supported statements describing functions of genes
Measurement: association by literature curation

Genes (2):
- ACBD3 (acyl-CoA binding domain containing 3)
- PPM1L (protein phosphatase, Mg2+/Mn2+ dependent 1L)
